Organism: Caenorhabditis elegans
Source: WormEnrichr library RNAi Phenotypes WormBase 2018
Set type: genes associated with a phenotype

Genes (12):
lgg-1, atg-7, rab-7, bec-1, lbp-3, mtm-3, lbp-5, unc-51, lgg-2, pha-4, W03C9.5, hlh-30

Gene set: autophagy variant WBPhenotype:0000736
